abnormality of the ovary
Homo sapiens, Harmonizome dataset GWASdb SNP-Phenotype Associations

An abnormality of the ovary. (Human Phenotype Ontology, HP_0000137)

Link: http://jjwanglab.org/gwasdb/gwasdb2/gwasdb2/go_trait/HP:0000137
Set type: phenotype
Association: gene-phenotype associations by manual GWAS curation
Measurement: genetic association by data aggregation from genome-wide association and other genetic association studies

Genes (158):
TIPARP GRIN2B NPR3 THADA YAP1 ERBB3 HMGA2 LHCGR DENND1A CDK2 BABAM1 HAGLR AOPEP BRIP1 FSHR INTS2 BNC2 NSF PLEKHM1 SKAP1 CHMP4C HNF1B SNTG1 MED13 INSR
MLLT10 KIAA1217 ANKLE1 GRIK1 FGD5 DCT CLINT1 CDH13 ADAMTS19 PTPRD SLX4 FHIT VCAN PDE11A SGCD ROBO1 NRG1 CFTR PIEZO2 ZNF607 SHISA9 ADGRL2 MCC GPC6 PLXDC2
DCP2 SCARA5 ZBTB20 NEK11 NDFIP2 PUM2 PERP ZNF831 CSMD1 SRGAP3 FNDC3B CDH4 IFT81 SMAD3 EPHA4 PAK5 NEDD4L VCL APBA1 NPAP1 SLC14A2 GNAO1 CADM2 KCNH1 PRKN
ATP2A2 SACS HEG1 NUP98 SLC9A9 MAPK14 WDR26 DOCK1 ST3GAL4 LRP1B NIN AQP9 ARHGEF17 BAHCC1 HUNK NTRK2 PRKG1 SPAG17 PVT1 PTCRA PDGFD CACHD1 CSMD2 GRID2 PARD3B
DAG1 ATP8A2 MR1 SASH1 IGF2R NCKAP5 FRYL NELL2 ADAMTS12 NKAIN2 SLC44A3 PAX8 CACNG3 HELQ BTBD9 RUBCNL ATP8B4 SERPINB9 LOXHD1 TUBA8 DOCK2 NLGN1 MAP3K6 ZDHHC14 RAD9B
FAM216A GLI3 CYYR1 SEMA6D DROSHA OR51B5 TPRG1 ESPNL INTS9 CAMK2A WWOX SERPINI1 CYP2B6 MYOM2 BDNF-AS DNHD1 KCNMB4 PTPRT ALDH1B1 MGC27382 MST1 THSD4 PKD1L1 FRMD4A TNFRSF10B
GPR158 DISC1 UAP1 MYO5C C5orf22 SCFD2 TBX15 TMEM164
